Organism: Rattus norvegicus
Source: miEAA, GO Annotations indirect mature

microRNAs (2):
- rno-miR-450a-5p
- rno-miR-208b-3p

microRNA set: response to salt (GO:1902074)
